Phenotype: hairpin sperm flagellum
Species: Mus musculus
Database: Mouse Genome Informatics, Mammalian Phenotype annotations of single-gene genotypes
Description: a structural alteration where the sperm flagellum becomes bent back (folded) on itself to form a hairpin (loop) structure; a sharp hairpin-like bend formation can disrupt the axial structures and cause the sperm tail to become kinked
Identifier: MP:0009243
Synonyms: abnormal hairpin-fold of the sperm flagellum; flagellar hairpin bends; hairpin bent sperm tail; hairpin-configuration spermatozoa; hairpin-curved sperm; hairpin-like sperm flagellum
Parent terms: is a abnormal sperm flagellum morphology

Genes whose perturbation gives this phenotype (29):
- Ddhd1 (DDHD domain containing 1): Ddhd1<tm1.1Katn>/Ddhd1<tm1.1Katn> PMID:24599962
- Ido1 (indoleamine 2,3-dioxygenase 1): Ido1<tm1Alm>/Ido1<tm1Alm> PMID:21189261
- Selenop (selenoprotein P): Selenop<tm2Rfb>/Selenop<tm2Rfb> PMID:17311913
- Lrp8 (low density lipoprotein receptor-related protein 8, apolipoprotein e receptor): Lrp8<tm1Her>/Lrp8<tm1Her> PMID:12695510
- Tex44 (testis expressed 44): Tex44<em1Sbbx>/Tex44<em1Sbbx> PMID:38750428
- Slc22a14 (solute carrier family 22 (organic cation transporter), member 14): Slc22a14<em1Fjw>/Slc22a14<em1Fjw> PMID:27811987
- Odf4 (outer dense fiber of sperm tails 4): Odf4<em1Ktos>/Odf4<em1Ktos> PMID:36804949
- Cep128 (centrosomal protein 128): Cep128<em3Fzh>/Cep128<em3Fzh> PMID:35296684
- Fhl5 (four and a half LIM domains 5): Fhl5<tm1Saco>/Fhl5<tm1Saco> PMID:15247423
- Ros1 (Ros1 proto-oncogene, receptor tyrosine kinase): Ros1<tm1Cbm>/Ros1<tm1Cbm> PMID:10906072; Ros1<tm1.1Char>/Ros1<tm1.1Char> PMID:24971615
- Tmem232 (transmembrane protein 232): Tmem232<em1Shliu>/Tmem232<em1Shliu> PMID:37371084
- Ttc29 (tetratricopeptide repeat domain 29): Ttc29<em1Fzh>/Ttc29<em1Fzh> PMID:31735294
- Mtmr14 (myotubularin related protein 14): Mtmr14<tm1Ckq>/Mtmr14<tm1Ckq> PMID:30412589
- Septin4 (septin 4): Septin4<tm1Hs>/Septin4<tm1Hs> PMID:15737931
- Emc10 (ER membrane protein complex subunit 10): Emc10<tm1.2Smoc>/Emc10<tm1.2Smoc> PMID:29659949
- Ttc6 (tetratricopeptide repeat domain 6): Ttc6<em1Cya>/Ttc6<em1Cya> PMID:37626901
- Adcy10 (adenylate cyclase 10): Adcy10<tm1Lex>/Adcy10<tm1Lex> PMID:16054031
- Prnd (prion like protein doppel): Prnd<tm1Aag>/Prnd<tm1Aag> PMID:12110578
- Tekt2 (tektin 2): Tekt2<Gt(OST12401)Lex>/Tekt2<Gt(OST12401)Lex> PMID:15340058
- Rnf133 (ring finger protein 133): Rnf133<em1Zuk>/Rnf133<em1Zuk> PMID:35831855
- Tmem225 (transmembrane protein 225): Tmem225<em1Jliu>/Tmem225<em1Jliu> PMID:38246484
- Slc26a8 (solute carrier family 26, member 8): Slc26a8<tm1Ggac>/Slc26a8<tm1Ggac> PMID:17517695
- Taf7l (TATA-box binding protein associated factor 7 like): Taf7l<tm1.1Jw>/Y PMID:17242199
- Hadh (hydroxyacyl-Coenzyme A dehydrogenase): Hadh<em1Jgao>/Hadh<em1Jgao> PMID:36398584
- Gt(ROSA)26Sor (gene trap ROSA 26, Philippe Soriano): Gt(ROSA)26Sor<tm1.1(Sstr3/GFP)Bky>/Gt(ROSA)26Sor<+> PMID:23819925
- Fkbp4 (FK506 binding protein 4): Fkbp4<tm1Dvds>/Fkbp4<tm1Dvds> PMID:17307907
- Dnhd1 (dynein heavy chain domain 1): Dnhd1<em1Glin>/Dnhd1<em1Glin> PMID:34932939
- Tekt3 (tektin 3): Tekt3<tm1Zuk>/Tekt3<tm1Zuk> PMID:18951373
- Prss21 (serine protease 21): Prss21<tm1Anta>/Prss21<tm1Anta> PMID:19571264
